# UDP-N-acetylglucosamine diphosphorylase activity

Organism: Saccharomyces cerevisiae S288C
Source: Gene Ontology annotations
Aspect: molecular function
Evidence codes: IBA biological aspect of ancestor; IDA direct assay; IEA electronic annotation; RCA reviewed computational analysis

Catalysis of the reaction: N-acetyl-alpha-D-glucosamine 1-phosphate + UTP = diphosphate + UDP-N-acetyl-alpha-D-glucosamine.

Genes annotated directly (1):
- QRI1 (UDP-N-acetylglucosamine diphosphorylase): enables, IDA PMID:9603950; IEA; IBA; RCA (part of UDP-N-acetylglucosamine biosynthetic process; occurs in cytosol; has input hydron; has input UTP; has input N-acetyl-alpha-D-glucosamine 1-phosphate)

Identifier: GO:0003977
Synonyms: UDP-N-acetylglucosamine pyrophosphorylase activity
Parent terms: is a uridylyltransferase activity
